# heart valve development (GO:0003170)

Organism: Rattus norvegicus
Source: miEAA, GO Annotations indirect mature

microRNAs (1):
- rno-miR-101a-3p
